isolated elevated serum creatine phosphokinase levels
Xenopus tropicalis, Alliance of Genome Resources disease annotations

An inherited metabolic disorder characterized by elevated serum creatine kinase levels in the absence of muscle weakness or other symptoms that has material basis in in some cases in heterozygous mutation in the CAV3 gene on chromosome 3p25.3.

Identifier: DOID:0111338
Synonyms: CPK, ELEVATED SERUM; Creatine Phosphokinase, Elevated Serum; idiopathic hyperCKemia; isolated hyperCKemia
Parent terms: is a autosomal dominant disease; is a inherited metabolic disorder
Evidence codes: IEA electronic annotation

Associated genes (3):
- cav3.2 (caveolin 3, gene 2): implicated via orthology, IEA based on CAV3 (Hsa)
- ano5 (anoctamin 5): implicated via orthology, IEA based on ANO5 (Hsa)
- cav3 (caveolin 3, gene 1): implicated via orthology, IEA based on CAV3 (Hsa)
